Curated Gene Ontology annotations of one organism
Evidence codes: EXP inferred from experiment; ISS sequence or structural similarity

3-isopropylmalate dehydrogenase activity (molecular function, GO:0003862)
- leuB (3-isopropylmalate dehydrogenase): enables, EXP PMID:8282728

glutamine synthetase activity (molecular function, GO:0004356)
- glnA (Glutamine synthetase): enables, ISS

mercury (II) reductase (NADP+) activity (molecular function, GO:0016152)
- merA (Mercuric reductase): enables, ISS

tyrosine-tRNA ligase activity (molecular function, GO:0004831)
- tyrS (Tyrosine--tRNA ligase): enables, EXP PMID:7517395; enables, EXP PMID:11240138

cytoplasm (cellular component, GO:0005737)
- glnA: located in, ISS

plasma membrane (cellular component, GO:0005886)
- merC (Mercuric transport protein MerC): located in, EXP PMID:16041147

Organism: Acidithiobacillus ferrooxidans
